positive regulation of D-glucose transmembrane transport
Saccharomyces cerevisiae S288C, Gene Ontology annotations

Any process that increases the frequency, rate or extent of glucose transport across a membrane. Glucose transport is the directed movement of the hexose monosaccharide glucose into, out of or within a cell, or between cells, by means of some agent such as a transporter or pore.

Identifier: GO:0010828
Synonyms: positive regulation of glucose transmembrane transport
Parent terms: is a regulation of D-glucose transmembrane transport; is a positive regulation of transmembrane transport
Regulates: positively regulates D-glucose transmembrane transport
Aspect: biological process
Evidence codes: IDA direct assay

Genes annotated directly (5):
- GRR1 (SCF ubiquitin ligase complex subunit GRR1): involved in, IDA PMID:10213692
- SKP1 (SCF ubiquitin ligase subunit SKP1): involved in, IDA PMID:10213692
- CDC34 (SCF E2 ubiquitin-protein ligase catalytic subunit CDC34): involved in, IDA PMID:10213692
- CDC53 (cullin CDC53): involved in, IDA PMID:10213692
- HRT1 (SCF ubiquitin ligase complex subunit HRT1): involved in, IDA PMID:10213692

Complexes and other annotated entities (1):
- SCF-Grr1 ubiquitin ligase complex: involved in, IDA PMID:10213692
